Organism: Homo sapiens
Source: miEAA, miRTarBase mature

microRNAs (74):
hsa-miR-1269b, hsa-miR-132-3p, hsa-miR-491-5p, hsa-miR-181c-5p, hsa-miR-16-5p, hsa-miR-130b-3p, hsa-miR-3145-3p, hsa-miR-194-3p, hsa-miR-320a-3p, hsa-miR-455-3p, hsa-miR-599, hsa-miR-301b-3p, hsa-miR-18a-3p, hsa-let-7e-5p, hsa-miR-101-3p, hsa-miR-212-3p, hsa-miR-4801, hsa-miR-26a-5p, hsa-miR-2355-3p, hsa-miR-8081, hsa-miR-4682, hsa-miR-4642, hsa-miR-142-5p, hsa-miR-5590-3p, hsa-miR-181d-5p,
hsa-let-7b-5p, hsa-miR-26b-5p, hsa-miR-1288-3p, hsa-miR-9-3p, hsa-miR-193b-3p, hsa-miR-4646-3p, hsa-miR-1825, hsa-miR-1296-3p, hsa-miR-3912-5p, hsa-miR-4474-3p, hsa-miR-3666, hsa-miR-340-5p, hsa-miR-4429, hsa-miR-320b, hsa-miR-320c, hsa-miR-548at-5p, hsa-miR-148a-3p, hsa-miR-152-3p, hsa-miR-30a-5p, hsa-miR-454-3p, hsa-miR-4515, hsa-miR-320d, hsa-miR-4711-5p, hsa-miR-19b-3p, hsa-miR-4450,
hsa-miR-1269a, hsa-miR-6857-5p, hsa-miR-4731-3p, hsa-miR-4704-5p, hsa-miR-6857-3p, hsa-miR-4740-5p, hsa-miR-3161, hsa-miR-181b-5p, hsa-miR-181a-5p, hsa-miR-6878-3p, hsa-miR-335-5p, hsa-miR-301a-3p, hsa-miR-130a-3p, hsa-miR-6744-3p, hsa-miR-199a-5p, hsa-miR-4757-5p, hsa-miR-148b-3p, hsa-miR-199b-5p, hsa-miR-4699-3p, hsa-miR-1245b-3p, hsa-miR-4789-5p, hsa-miR-4295, hsa-miR-19a-3p, hsa-miR-124-3p

microRNA set: SLC38A2
